Organism: Canis lupus familiaris
Source: Gene Ontology annotations
Aspect: molecular function
Evidence codes: IBA biological aspect of ancestor; IEA electronic annotation

Genes annotated directly: enables, IBA (13):
- GRIA3 (glutamate ionotropic receptor AMPA type subunit 3)
- GABRG1 (gamma-aminobutyric acid type A receptor subunit gamma1)
- GABRG2 (gamma-aminobutyric acid type A receptor subunit gamma2)
- GABRA4 (gamma-aminobutyric acid type A receptor subunit alpha4)
- GRIN3B (glutamate ionotropic receptor NMDA type subunit 3B)
- GRIK3 (glutamate ionotropic receptor kainate type subunit 3)
- GRIN2A (glutamate ionotropic receptor NMDA type subunit 2A)
- GRIA1 (glutamate ionotropic receptor AMPA type subunit 1)
- GRIN2D (glutamate ionotropic receptor NMDA type subunit 2D)
- GABRE (gamma-aminobutyric acid type A receptor subunit epsilon)
- GABRA1 (gamma-aminobutyric acid type A receptor subunit alpha1)
- GABRA5 (gamma-aminobutyric acid type A receptor subunit alpha5)
- GRIN2B (glutamate ionotropic receptor NMDA type subunit 2B)

Genes annotated directly: enables, IBA; IEA (9):
GABRA2, GABRA3, GABRG3, GRID1, GRID2, GRIK2, GRIK5, GRIN2C, GRIN3A

Genes annotated directly: enables, IEA (8):
- CHRNB1 (cholinergic receptor nicotinic beta 1 subunit)
- GLRA2 (glycine receptor alpha 2)
- GABRD (gamma-aminobutyric acid type A receptor subunit delta)
- CHRND (cholinergic receptor nicotinic delta subunit)
- GABRB2 (gamma-aminobutyric acid type A receptor subunit beta2)
- GABRB3 (gamma-aminobutyric acid type A receptor subunit beta3)
- GLRA1 (glycine receptor alpha 1)
- GLRB (glycine receptor beta)

Further genes annotated to more specific terms (14):
CHRNA1 CHRNA10 CHRNA2 CHRNA3 CHRNA4 CHRNA5 CHRNA6 CHRNA7 CHRNA9 CHRNB2 CHRNB3 CHRNB4 CHRNE CHRNG

GO term: transmitter-gated monoatomic ion channel activity involved in regulation of postsynaptic membrane potential
Any transmitter-gated ion channel activity that is involved in regulation of postsynaptic membrane potential.
Identifier: GO:1904315
Parent terms: is a transmitter-gated monoatomic ion channel activity
Child terms with annotated genes: acetylcholine-gated monoatomic cation-selective channel activity (16)
